Transcription factor: ZNF790 (zinc finger protein 790)
Species: Homo sapiens
Database: ChEA3 tissue library, muscle
Content: genes co-expressed with the factor in samples of this tissue

Co-expressed genes (300):
ZNF573, ZNF17, METTL25, PTPN4, ANKAR, TCP11L2, CDKAL1, CEP85L, N4BP2L2, ZFX, ZNF283, SNX13, TOGARAM1, MLH3, ZNF808, TULP4, ZNF543, KLHL24, ZNF780B, ZNF44, GPATCH2L, ZNF772, ZFP30, KANSL1L, PKD2L2,
VPS13A, HERC1, ZNF510, BRWD1, MNAT1, PCMTD1, CEP350, ROCK2, ERBIN, DPH6, USP15, ICE2, MYO9A, ZNF680, PEX13, MED13, MTPAP, SP4, VCPIP1, VPS13C, ETFBKMT, ZNF568, AC096949.1, PGGT1B, SUGT1,
UBR2, ZNF484, AKAP9, AGBL1, BRD10, WDR7, SPPL2A, HELQ, RASSF9, ZC3H6, SIM1, RP11-1023L17.1, TTC21B, RELL1, MIGA1, ZNF546, LNPEP, RALGAPA1, APC, ARK2N, ADAM20, ZNF805, IKZF2, JAK2, DCUN1D1,
RP11-176H8.1, CAMSAP2, PIAS2, SLCO5A1, ZNF569, UBE3A, USF3, ZCCHC4, RP11-18B3.2, VPS8, ZNF234, ZC3H12C, ZNF250, FSD1L, VEZT, AC006994.1, TDRD3, FANCM, CENPC, BCLAF3, USP47, KCNJ2, ERCC6L2, FBXW7, PCM1,
ZBTB20, B3GALNT2, ZNF776, STX17, HECTD1, FNIP1, RICTOR, PRKG1, ATP8A1, ZNF181, CWF19L2, CCDC66, SMIM8, ASAH2B, ZNF33A, ZNF407, BIRC6, FSBP, KRIT1, SLC60A2, ABCB4, ZNF721, RP11-795J1.2, IBTK, ZNF644,
ZNF615, APLF, SALL4P7, RP11-259P15.4, FGGY, ZNF844, KCNRG, HCFC2, NEK10, BAZ2B, ZNF548, HELZ, SRMP2, CDKL3, PARGP1, ZNF594, LTN1, UBXN2A, ZNF417, CEP192, ELF2, DNAJC24, RALGAPA1P1, ALDH8A1, MBNL2,
TUBD1, PTPRQ, HFM1, FOXN2, ZNF782, GIN1, RBM41, TRIP11, HIPK3, ANO5, MRPS30, CCDC7, GUSBP1, ZNF658, PEX1, ZNF227, ZNF235, ACOX1, LMBRD2, MGA, FBXL4, GREB1L, MIA2, OMA1, BMPR1A,
AGTPBP1, ZNF570, ZNF555, PRKAA2, NPHP1, PUS10, LCOR, SEPSECS, SWT1, POLK, ZNF268, RNF13, DMD, ZNF420, SCAF8, HOOK3, EPC1, ZNF383, ZBTB44, PNPT1P1, DMXL1, MORC3, RSBN1L, CCDC39, TRIM13,
ATG2B, ELK4, VPS26BP1, ZBTB37, ZNF264, ZNF14, FAABTP, DENND1B, RCL1, BMP2KL, HYCC2, THAP6, KLHL28, SLC25A16, RNF180, CEP70, RP11-177N22.2, FAM185A, SYNJ2BP, KIF27, RB1CC1, PLEKHM3, NUDT13, ZNF91, ZNF248,
SMAD4, KRR1, CLASP2, CHD9, RP11-271C24.3, LNPK, DYRK1A, XIAP, FERRY3, DOP1A, NEK1, RMND5A, ICA1L, MKRN5P, DNAH3, PPP6R3, CRYBG3, RNF115, NHLRC2, RRP8, BARD1, FRG1HP, RBL1, CTD-2026D20.3, CRBN,
ZNF791, APPL1, ARFGEF1, C14orf39, LRRC37A15P, STON2, KRT8P46, PDSS1P1, TAS2R30, LARP4P, LYPLAL1, GPBP1L1, ARMC8, RGS9, MAP3K2, CYP20A1, RTTN, RPL12P24, ZNF577, FBXO38, ZBTB35, PURA, CPT2, ESCO1, PCF11,
GPR18, ZNF160, ZNF638, KRABD2, ZNF441, SRFBP1, PHB1P12, ZSCAN31, MCPH1, GIGYF2, BLTP1, AOPEP, RAB11FIP1P1, ZNF564, RP11-9J18.1, FYTTD1, FASTKD2, UBR1, SEC22A, ZNF461, PCDHGA8, ZNF148, IHO1, OXNAD1, ERCC4
